Organism: Gallus gallus
Source: Gene Ontology annotations
Aspect: molecular function
Evidence codes: IEA electronic annotation

Genes annotated directly (2):
- AK7: enables, IEA
- CMPK1: enables, IEA

GO term: dCMP kinase activity
Catalysis of the reaction: ATP + dCMP = ADP + dCDP.
Identifier: GO:0036431
Synonyms: ATP:dCMP phosphotransferase activity
Parent terms: is a deoxynucleoside phosphate kinase activity, ATP as phosphate donor
